Organism: Homo sapiens
Source: Enrichr library GO Cellular Component 2026
Set type: genes annotated to a Gene Ontology cellular component
Resource: http://www.geneontology.org/

Genes (9):
- CASP8 (caspase 8)
- TRADD (TNFRSF1A associated via death domain)
- RIPK1 (receptor interacting serine/threonine kinase 1)
- CASP3 (caspase 3)
- FAS (Fas cell surface death receptor)
- FADD (Fas associated via death domain)
- FAF1 (Fas associated factor 1)
- CFLAR (CASP8 and FADD like apoptosis regulator)
- CASP10 (caspase 10)

Set: Death-inducing Signaling Complex (GO:0031264)
